Cell type: Regulatory T(Treg) cell, Lung, Lung Adenocarcinoma
Species: Homo sapiens
Database: CellMarker 2.0
Cell Ontology: CL:0000815
Papers: Proteogenomic Characterization Reveals Therapeutic Vulnerabilities in Lung Adenocarcinoma. Cell 2020 (PMID 32649874) | Single-cell RNA sequencing reveals distinct tumor microenvironmental patterns in lung adenocarcinoma. Oncogene 2021 (PMID 34663877)
Tissue: Lung
Condition: Lung Adenocarcinoma

Marker genes (4):
- CD3E (CD3 epsilon subunit of T-cell receptor complex): experiment (PMID 34663877)
- CD40LG (CD40 ligand): experiment (PMID 34663877)
- CTLA4 (cytotoxic T-lymphocyte associated protein 4): experiment (PMID 32649874)
- FOXP3 (forkhead box P3): experiment (PMID 32649874, 34663877)
